# transcriptomic

Organism: Homo sapiens
Source: Harmonizome dataset GeneRIF Biological Term Annotations
Set type: biological term
Association: gene-biological term associations from literature-supported statements describing functions of genes
Measurement: association by literature curation

Genes (10):
- CD58 (CD58 molecule)
- CXCL1 (C-X-C motif chemokine ligand 1)
- CXCL8 (C-X-C motif chemokine ligand 8)
- ERBB2 (erb-b2 receptor tyrosine kinase 2)
- HPSE (heparanase)
- IDH1 (isocitrate dehydrogenase (NADP(+)) 1)
- IDH2 (isocitrate dehydrogenase (NADP(+)) 2)
- IL6 (interleukin 6)
- PRSS3P2 (PRSS3 pseudogene 2)
- S100A8 (S100 calcium binding protein A8)
